GO term: dTMP salvage
Species: Homo sapiens
Database: Gene Ontology annotations
Description: Any process which produces dTMP, deoxyribosylthymine monophosphate (2'-deoxyribosylthymine 5'-phosphate) without de novo synthesis.
Identifier: GO:0036198
Parent terms: is a dTMP biosynthetic process; is a pyrimidine deoxyribonucleotide salvage
Aspect: biological process
Evidence codes: IBA biological aspect of ancestor

Genes annotated directly (1):
- TK1 (thymidine kinase 1): involved in, IBA
